PMC6688518-medscimonit-25-5700.nxml--SOX6 SOX6
Homo sapiens, Enrichr library Rummagene transcription factors

Study: PMC6688518
Set type: gene sets mined from supplementary tables of open-access papers
Resource: https://rummagene.com/

Genes (40):
- ALOX15 (arachidonate 15-lipoxygenase)
- ALPL (alkaline phosphatase, biomineralization associated)
- BIRC2 (baculoviral IAP repeat containing 2)
- CCL20 (C-C motif chemokine ligand 20)
- CCNE1 (cyclin E1)
- CD47 (CD47 molecule)
- CDX2 (caudal type homeobox 2)
- CTSK (cathepsin K)
- CX3CL1 (C-X3-C motif chemokine ligand 1)
- CYP27B1 (cytochrome P450 family 27 subfamily B member 1)
- DNM1L (dynamin 1L)
- ETS1 (ETS proto-oncogene 1, transcription factor)
- FGF21 (fibroblast growth factor 21)
- GSN (gelsolin)
- IL16 (interleukin 16)
- IRS2 (insulin receptor substrate 2)
- ITLN1 (intelectin 1)
- ITLN2 (intelectin 2)
- JAG1 (jagged canonical Notch ligand 1)
- LCT (lactase)
- LRP6 (LDL receptor related protein 6)
- NOS1 (nitric oxide synthase 1)
- NOTCH2 (notch receptor 2)
- NOX4 (NADPH oxidase 4)
- NPY (neuropeptide Y)
- OSBPL1A (oxysterol binding protein like 1A)
- PDLIM4 (PDZ and LIM domain 4)
- POMC (proopiomelanocortin)
- PRKAR1A (protein kinase cAMP-dependent type I regulatory subunit alpha)
- PTHLH (parathyroid hormone like hormone)
- PTK2B (protein tyrosine kinase 2 beta)
- RARRES2 (retinoic acid receptor responder 2)
- SAA1 (serum amyloid A1)
- SAA2 (serum amyloid A2)
- SCG2 (secretogranin II)
- SFRP1 (secreted frizzled related protein 1)
- SLC34A1 (solute carrier family 34 member 1)
- TGFB2 (transforming growth factor beta 2)
- WNT1 (Wnt family member 1)
- WRN (WRN RecQ like helicase)
